# GO0005882 intermediate filament

Organism: Homo sapiens
Source: miEAA, miRWalk GO mature

microRNAs (63):
- hsa-miR-30a-5p
- hsa-miR-1229-3p
- hsa-miR-186-5p
- hsa-miR-195-5p
- hsa-miR-30a-3p
- hsa-miR-1301-3p
- hsa-miR-17-3p
- hsa-miR-125a-5p
- hsa-miR-340-3p
- hsa-miR-138-5p
- hsa-miR-15a-5p
- hsa-miR-615-3p
- hsa-let-7c-5p
- hsa-miR-320a-3p
- hsa-miR-145-5p
- hsa-let-7b-5p
- hsa-miR-149-5p
- hsa-miR-215-5p
- hsa-miR-744-5p
- hsa-let-7e-5p
- hsa-miR-222-3p
- hsa-miR-484
- hsa-miR-340-5p
- hsa-miR-30b-5p
- hsa-miR-375-3p
- hsa-let-7a-5p
- hsa-miR-17-5p
- hsa-miR-331-3p
- hsa-miR-615-5p
- hsa-miR-335-5p
- hsa-miR-1-3p
- hsa-miR-130b-3p
- hsa-miR-34a-5p
- hsa-let-7f-5p
- hsa-miR-19b-3p
- hsa-miR-132-3p
- hsa-miR-155-5p
- hsa-miR-1226-3p
- hsa-miR-16-5p
- hsa-miR-26a-5p
- hsa-miR-122-5p
- hsa-miR-26b-5p
- hsa-miR-103a-3p
- hsa-miR-199a-3p
- hsa-miR-93-3p
- hsa-miR-133a-3p
- hsa-miR-125b-5p
- hsa-miR-590-3p
- hsa-miR-7-5p
- hsa-miR-192-5p
- hsa-miR-296-3p
- hsa-miR-23b-3p
- hsa-miR-30c-5p
- hsa-miR-32-5p
- hsa-miR-9-5p
- hsa-miR-196a-5p
- hsa-miR-3605-3p
- hsa-miR-218-5p
- hsa-let-7b
- hsa-miR-877-3p
- hsa-miR-148b-3p
- hsa-miR-124-3p
- hsa-miR-193b-3p
